Organism: Homo sapiens
Source: Rat Genome Database disease ontology annotations
Evidence codes: IAGP association of genotype and phenotype

Genes annotated directly (1):
- WBP2 (WW domain binding protein 2): IAGP from ClinVar; IAGP from OMIM; IAGP from ClinVar PMID:25741868; 1 more

Disease: autosomal recessive nonsyndromic deafness 107
An autosomal recessive nonsyndromic deafness that has material basis in compound heterozygous mutation in the WBP2 gene on chromosome 17q25.
Identifier: DOID:0080262
Synonyms: autosomal recessive deafness 107; DFNB107; HEARING LOSS, AUTOSOMAL RECESSIVE 107; WBP2-RELATED CONDITION
Parent terms: is a autosomal recessive nonsyndromic deafness
